Disease: Autosomal Recessive Peripheral Neuropathy with or without Impaired Intellectual Development
Species: Rattus norvegicus
Database: Rat Genome Database disease ontology annotations
Description: An early childhood-onset neurologic disorder characterized by slowly progressive distal motor impairment resulting in gait difficulties, often with loss of ambulation, and difficulties using the hands in most patients. (OMIM)
Identifier: DOID:9002421
Synonyms: MCM3AP-RELATED CONDITION; MCM3AP-RELATED DISORDERS; PNRIID
Parent terms: is a autosomal recessive disease; is a intellectual disability; is a neuropathy
Evidence codes: ISO sequence orthology

Genes annotated directly (2):
- Mcm3ap (minichromosome maintenance complex component 3 associated protein): ISO from OMIM; ISO from ClinVar PMID:17576681
- Pnpla7 (patatin like domain 7, lysophospholipase): ISO from ClinVar PMID:25741868
